Gene list: DNA methylase, N-6 adenine-specific, conserved site
Species: Homo sapiens
Database: Harmonizome dataset InterPro Predicted Protein Domain Annotations
Link: https://www.ebi.ac.uk/interpro/entry/IPR002052
Set type: protein domain
Association: protein-protein domain associations by sequence similarity to domain signatures
Measurement: association by computational motif search

Genes (7):
EEF1AKMT1, HEMK1, HEMK2, METTL4, METTL5, TRMT11, ZCCHC4
